Organism: Mus musculus
Source: miEAA, miRPathDB GO Cellular component mature

microRNAs (2):
mmu-miR-142a-5p, mmu-miR-186-5p

microRNA set: motile cilium
